Organism: Homo sapiens
Source: Harmonizome dataset GO Molecular Function Annotations 2023
Set type: molecular function
Association: gene-molecular function associations from curated gene annotations
Measurement: association by literature curation

Genes (24):
PPARG, LDB3, TTN, PDLIM3, PKD2L1, MYOT, MAGI1, PDLIM4, PDLIM1, PKD2, PDLIM7, KCNN2, PALLD, PRICKLE4, MYPN, KCNA5, DAG1, PDLIM2, SYNPO2, RARA, PDLIM5, CACNA1C, NRAP, CACNA1D

Set: alpha-actinin binding
Interacting selectively and non-covalently with alpha-actinin, one of a family of proteins that cross-link F-actin as antiparallel homodimers. Alpha-actinin has a molecular mass of 93-103 KDa; at the N-terminus there are two calponin homology domains, at the C-terminus there are two EF-hands. These two domains are connected by the rod domain. This domain is formed by triple-helical spectrin repeats. (Gene Ontology, GO_0051393)
Link: http://amigo.geneontology.org/amigo/term/GO:0051393
